# Muscle - Skeletal Male 60-69

Organism: Homo sapiens
Source: Enrichr library GTEx Tissues V8 2023
Set type: genes expressed above or below average in a tissue or tissue sample
Resource: https://gtexportal.org/home/

Up-regulated or higher (100):
ACTA1, ACTN2, ALDOA, AMPD1, ANKRD23, ANKRD39, APOBEC2, ART1, ASB10, ASB16, ATP1B4, ATP2A1, BIN1, C10orf71, CA3, CACNA1S, CACNG1, CACNG6, CAP2, CAPN3, CASQ1, CAV3, CHRNA10, CKM, CLCN1,
CMYA5, CUTC, DCAF6, DUSP13B, EEF1A2, ENO3, FBP2, FXR1, GAMT, IDI2, JPH1, JSRP1, KBTBD12, KCNA7, KLHL33, KLHL41, LINGO4, LMOD3, LRRC20, LRRC38, MACROD1, MAPK12, MSS51, MYBPC1, MYBPC2,
MYH2, MYL1, MYLK2, MYOT, MYOZ1, MYOZ3, MYPN, NEB, NRAP, PACSIN3, PDE4DIP, PDLIM3, PFKM, PGM1, PGPEP1L, PHKG1, POPDC3, PRKCQ, PTGES3L, PYGM, RAPSN, RBM24, RNF123, RPL3L, RYR1,
SEMA6C, SH3BGR, SLN, SMTNL1, SMTNL2, SRPK3, STAC3, SYPL2, TCEA3, TMEM38A, TMOD4, TNNC2, TNNI1, TNNI2, TNNT1, TNNT3, TPM3, TRDN, TRIM72, TTN, TXLNB, USP13, VGLL2, YBX3, YIPF7
